# PMC3197176-pone.0025684.s003.xls-Non-targeted Down 1312-Gene Symbol Inferred

Organism: Homo sapiens
Source: Enrichr library Rummagene signatures
Set type: gene sets mined from supplementary tables of open-access papers
Resource: https://rummagene.com/

Labelled down (916):
AAAS, ABCC5, ABCD2, ABHD11, ABHD12, ABHD17C, ABHD4, ABI2, ABTB1, ACAT1, ACBD5, ACTN1, ACTR8, ADAMTS10, ADAMTS6, ADARB1, ADCK5, ADD1, AGK, AGO4, AHNAK, AKAP1, AKAP17A, AKAP17BP, AKTIP,
ALDH4A1, ALDH6A1, ALDOC, ALKBH5, AMIGO3, AMN, ANKH, ANKRD35, ANP32B, ANTXR1, ANXA1, AOPEP, AP1M1, AP1S2, APBB1, APBB1IP, APLP2, APMAP, APP, APPL2, ARF1, ARHGAP1, ARHGAP27, ARHGAP9, ARHGDIB,
ARHGEF18, ARHGEF2, ARHGEF7, ARL2, ARL3, ARL4C, ARL6IP4, ARRB2, ARVCF, ASB1, ASB2, ASH1L, ASL, ATF3, ATF6B, ATG13, ATG9A, ATP11A, ATP23, ATP2A3, ATXN7L1, AUP1, AXIN2, B3GNT6, BBS1,
BCAT2, BCHE, BCKDK, BCL2, BCL7A, BCL7C, BDH1, BFSP1, BICRAL, BID, BIN1, BIVM, BMP10, BMP7, BMPR1B, BNIPL, BPNT2, BRD7, BST1, BTF3, BTG2, BUB3, CA11, CACNG6, CALM3,
CALU, CALY, CAMK4, CAPN2, CAPZB, CARHSP1, CASP2, CASP9, CBR4, CBX7, CCDC183, CCDC34, CCDC88C, CCM2, CCNDBP1, CCNG2, CCNI, CCNL2, CD44, CD5, CD52, CD55, CD59, CD6, CDC37,
CDIPT, CDK11A, CDK11B, CDK6, CDON, CDR2, CELSR2, CENPK, CEP112, CEP72, CERK, CERS2, CERS6, CFP, CGB1, CGB2, CGB3, CGB5, CGB7, CGB8, CHN2, CIRBP, CKAP5, CLBA1, CLN3,
CLSTN1, CMAS, CMTM7, CNIH4, COL4A3, COL8A1, COLGALT1, COMMD3, COMMD7, COMT, COPE, COPS6, COPS9, COPZ1, COQ8A, COX4I1, COX5A, COX6C, CPB1, CPD, CPEB2, CRB2, CREB3L2, CREBL2, CRYBB2,
CSNK2A1, CSNK2A3, CSPG5, CTNNBIP1, CTSF, CTSH, CTSK, CUEDC2, CXADR, CYB5A, CYFIP2, CYP2E1, CYTH2, CYTH4, DAD1, DAZAP2, DBN1, DCAF8, DCTN2, DCUN1D4, DDX54, DENND5A, DGKE, DGKZ, DHH,
DHRS3, DHX34, DIDO1, DKK3, DKKL1, DMPK, DNAJC3, DNAJC7, DNAJC9, DNM3, DNMT1, DOCK1, DPEP3, DPP4, DUSP22, DUSP7, DVL3, DYNC2I2, DYRK1B, EBPL, EDAR, EDF1, EEF1G, EEF2, EEF2K,
EFNA5, EGLN1, EGLN2, EHD1, EIF3D, EIF3G, EIF3H, EIF3K, EIF3L, EIF4B, EIF4E, EIF4EBP2, ELAVL4, ELK3, ELOB, ENO3, ENTR1, EPHA1, EPHX1, EPRS1, ERBIN, ERCC1, ERCC3, ERCC5, ERGIC3,
ESYT1, ESYT2, ETV2, EVI2B, EXOC3, FAHD2A, FAHD2B, FAM167A, FAM184A, FAM219B, FAM229B, FAM50A, FASTK, FBL, FBLN5, FBXL15, FBXL6, FBXO17, FBXO9, FCER2, FCGRT, FCMR, FDPS, FGD3, FGF4,
FGF7, FHL1, FHOD1, FLI1, FMNL3, FNBP1, FOXA2, FOXN3, FRMPD4, FXR1, FXR2, FYN, GAL3ST4, GALT, GAMT, GATB, GBA2, GCLC, GFI1, GGH, GGT1, GGT2P, GGT3P, GGT7, GGTLC1,
GGTLC2, GGTLC3, GKAP1, GLCE, GLIPR1, GLOD5, GLS2, GNAI2, GNAS, GNPTG, GOLGA2, GPATCH11, GPER1, GPI, GPR160, GPS2, GPSM1, GPX4, GRHPR, GRK2, GRK6, GRM3, GSTM4, GSTT1, GSTT2,
GSTT2B, GTF2E2, GYPC, H1-2, H1-4, H2AC12, H2AX, H4C1, H4C11, H4C12, H4C13, H4C14, H4C15, H4C16, H4C2, H4C3, H4C4, H4C5, H4C6, H4C8, H4C9, HACD2, HACL1, HACL2, HADHA,
HADHB, HDAC1, HES6, HEXA, HEYL, HIBADH, HINT1, HIPK2, HMCES, HMG20B, HMOX2, HPCAL1, HR, HRH3, HS6ST1, HSPA8, HYAL2, HYAL3, IAH1, IFFO2, IFT20, IKBKE, IKZF1, IKZF4, IL11RA,
IL12RB2, IL16, IL23A, IL36A, IL4R, IL6R, IMPA2, IMPDH2, INF2, INKA1, INO80B, INPPL1, IP6K2, IPO5, IRAK2, ISYNA1, ITGB2, ITPKB, IVD, IVNS1ABP, JARID2, JPH1, KCNK12, KCNMB4, KCNN4,
KIAA0040, KIF18A, KIF18B, KIF22, KLF3, KLF7, KLHDC2, KLHDC3, KLHDC9, KLHL24, KMT5A, KRT10, KRT18, LCP2, LDHB, LDLRAP1, LEF1, LENG1, LHB, LIN7B, LLGL1, LLGL2, LMBR1, LMBR1L, LNPEP,
LOXL1, LRCH4, LRRC75B, LRTM1, LSM14A, LSM4, LTB, LTBP4, LZTFL1, MACF1, MAF1, MAML3, MAN1C1, MAP3K12, MAP4K2, MAP4K4, MAPK1, MAPK3, MAPRE2, MAPT, MARCKSL1, MBD1, MBL2, MBP, MCAM,
MECOM, MED16, MED25, METTL3, MEX3C, MFNG, MFSD12, MGAT4B, MIB2, MIF4GD, MIMS2, MLLT3, MLST8, MMP11, MOV10L1, MPP7, MPPE1, MPPED1, MPST, MRPL45, MRPS25, MSI2, MSRB2, MSRB3, MTCP1,
MTERF2, MTIF2, MUS81, MXD4, MXI1, MXRA7, MYADM, MYCN, MYO15B, MYO9A, NAA35, NAAA, NASP, NBR1, NCALD, NDRG3, NDUFA10, NECAP2, NEIL1, NF1, NFATC3, NFIB, NFIC, NFKBIA, NIT1,
NIT2, NKD2, NLE1, NLRC3, NME3, NME4, NMT2, NOG, NONO, NOP53, NOXA1, NPB, NPM1, NPM3, NPPA, NPRL2, NR2F1, NRBP1, NSA2, NSUN6, NTAN1, NTRK2, OAZ2, OPLAH, OPN1SW,
OR10G4, OR10G7, OR10G8, OR10G9, OR4K2, ORAI2, ORMDL1, OSTF1, OTUD7B, P3H1, P4HB, P4HTM, PABPC4, PAIP2, PANX2, PARVB, PASK, PBX4, PCBP4, PCSK2, PCSK6, PCYOX1, PDCD4, PDE1A, PDE6B,
PDE7A, PDHA1, PDLIM2, PECAM1, PELO, PFDN5, PFN2, PGAM2, PGAP6, PGD, PHB2, PHC1, PHF10, PHF19, PHF2, PICALM, PICK1, PIK3R2, PIK3R5, PIP4K2A, PITPNC1, PITPNM2, PIWIL1, PKIG, PLCB2,
PLD3, PLIN4, PLK2, PLN, PNMA1, POGLUT1, POLDIP2, POLE2, POLG2, POLI, POLR1E, POLR2C, POLR2I, POLR2J, POLR2J2, POLR2J3, POLR3GL, POLRMT, POP4, POU3F1, PPFIBP2, PPM1A, PPM1H, PPOX, PPP1R13B,
PPP1R14B, PPP2R5A, PRADC1, PRDX2, PREX1, PRKAB1, PRKACB, PRKAR1A, PRKAR1B, PRKAR2A, PRKCB, PRKCSH, PRKRA, PRMT2, PRPF6, PRPSAP1, PRRT2, PSD4, PSTPIP1, PTBP1, PTGER1, PTGR1, PTOV1, PTPN7, PXK,
PYCR2, PYROXD2, RAB11FIP4, RAB24, RAB37, RAB40C, RAB4A, RAB8B, RALB, RALBP1, RALGDS, RAP2A, RARG, RARS2, RASA3, RASEF, RASGEF1A, RASGRP1, RASGRP2, RASL11B, RASSF1, RASSF2, RASSF3, RBFA, RBL2,
RCAN3, RCBTB2, RCC1, RCN2, REEP5, RELL1, RETSAT, RFLNB, RFTN1, RFX2, RGCC, RGL2, RGS10, RGS14, RHBDL1, RHOF, RIDA, RIPOR2, RNASE4, RNF125, RNPEP, ROM1, RPL13A, RPL15, RPL18A,
RPL19, RPL22, RPL36A, RPL4, RPL5, RPL6, RPL8, RPS27A, RPS6KA2, RPSA, RPSA2, RPUSD3, RRAS2, RSL24D1, RTN1, RYR3, S100A10, S100A11, SAAL1, SAMD1, SAMM50, SAP30BP, SAT2, SCARA3, SCARB1,
SCML4, SCNN1B, SCRN1, SDR39U1, SEC63, SELPLG, SEMA4B, SEPTIN6, SEPTIN8, SEPTIN9, SERPINB9, SESN3, SETD3, SEZ6L, SF3B1, SFRP5, SFXN3, SGMS1, SGPL1, SGSH, SGSM3, SH3GLB2, SH3KBP1, SIAH3, SIDT2,
SIGMAR1, SKAP1, SLC10A3, SLC12A6, SLC14A1, SLC16A5, SLC25A26, SLC25A27, SLC25A39, SLC25A53, SLC35E2A, SLC35E2B, SLC39A13, SLC43A1, SLC44A2, SLC5A2, SLC66A3, SLC6A19, SLC6A8, SLC8B1, SMAD2, SMAGP, SMARCE1, SMDT1, SMPD1,
SMPD2, SMYD2, SNX1, SNX30, SORL1, SPINT2, SPOCK2, SPPL2B, SPSB3, SREBF2, SRSF1, SSBP2, SSH1, SSR2, STAT1, STC1, STK10, STK26, STMN1, STMN3, STRBP, STT3A, STX2, STXBP3, SULT1A1,
SULT1A2, SULT1A3, SULT1A4, SUN1, SUSD1, SVOPL, SYN1, SYN2, SYNGR3, SYPL1, SYTL1, TAB1, TAF1, TAF1L, TAGAP, TAGLN2, TBC1D10A, TBL1X, TBL1Y, TBR1, TBXA2R, TCEA2, TCF7, TCTN1, TESK1,
TEX261, TFCP2, TGFBRAP1, THAP4, THOC5, THYN1, TIAM1, TK2, TKT, TLE3, TLE5, TLK1, TLR7, TM7SF2, TM7SF3, TMA7, TMA7B, TMCO6, TMEM183A, TMEM183BP, TMEM204, TMEM230, TMEM25, TMEM259, TMEM38A,
TMEM43, TMEM59, TMEM63A, TMX4, TNFAIP3, TNFRSF10A, TNFRSF10B, TNFRSF10C, TNFRSF10D, TNFRSF25, TNIK, TNKS2, TOMM5, TOPORS, TP53I13, TPCN1, TPCN2, TPGS2, TPI1, TPM1, TPP2, TRA, TRAC, TREH, TRIM41,
TRIM8, TRIOBP, TSEN34, TSEN54, TSPAN32, TSPOAP1, TTC3, TTC7A, TTL, TTYH3, TUBB2A, TULP1, TULP2, TUSC2, TWF2, TXK, TXNDC5, UBAC1, UBASH3A, UBE2D2, UBE2F, UBTF, UBXN11, UBXN6, ULK2,
ULK3, USH1C, USP21, USP22, UXS1, VAPB, VKORC1L1, VPS13A, VPS25, VSIG1, VTI1B, WBP1, WDFY2, WDR19, WDR54, WDR82, WIPF2, WIPI2, XPA, XPNPEP3, XPO7, YBX1, YPEL1, YPEL2, YPEL3,
YPEL4, YWHAB, YWHAH, YWHAQ, YY1, ZBED5, ZBTB14, ZBTB44, ZCRB1, ZMYND11, ZNF212, ZNF395, ZNF48, ZNF512, ZNF706, ZNF827

Study: PMC3197176
